Organism: Xenopus laevis
Source: Gene Ontology annotations
Aspect: biological process
Evidence codes: IEA electronic annotation

Genes annotated directly (3):
- rell1.L (RELT-like 1 L homeolog): acts upstream of or within, IEA
- rell1.S (RELT-like 1 S homeolog): acts upstream of or within, IEA
- rell2.L (RELT-like 2 L homeolog): acts upstream of or within, IEA

GO term: positive regulation of p38MAPK cascade
Any process that activates or increases the frequency, rate or extent of p38MAPK cascade.
Identifier: GO:1900745
Synonyms: activation of p38 cascade; activation of p38 MAPK cascade; positive regulation of p38 cascade; positive regulation of p38 MAPK cascade; up regulation of p38 cascade; up regulation of p38 MAPK cascade
Parent terms: is a positive regulation of MAPK cascade; is a regulation of p38MAPK cascade
Regulates: positively regulates p38MAPK cascade
